Organism: Rattus norvegicus
Source: Rat Genome Database disease ontology annotations
Evidence codes: ISO sequence orthology

Genes annotated directly (1):
- Lonp1 (lon peptidase 1, mitochondrial): ISO from CTD; ISO from OMIM; ISO from ClinVar PMID:17576681

Disease: CODAS syndrome
A syndrome characterized by developmental delay, and cerebral, ocular, dental, auricular, and skeletal anomalies that has material basis in homozygous or compound heterozygous mutation in LONP1 on 19p13.3.
Identifier: DOID:0111274
Synonyms: cerebral, ocular, dental, auricular, and skeletal anomalies syndrome; cerebral, ocular, dental, auricular, and skeletal syndrome; cerebral, ocular, dental, auricular, skeletal anomalies syndrome; cerebro-oculo-dento-auriculo-skeletal syndrome; LONP1-RELATED CONDITION
Parent terms: is a autosomal recessive disease; is a syndrome; is a osteochondrodysplasia; is a Congenital Hip Dislocation; is a Growth Disorders; is a Eye Abnormalities; is a Craniofacial Abnormalities; is a Tooth Abnormalities
